NR2C1 (nuclear receptor subfamily 2 group C member 1)
Homo sapiens, ChEA3 tissue library, pancreas

Content: genes co-expressed with the factor in samples of this tissue

Co-expressed genes (300):
MTF2, GJC1, MSANTD2, CCDC150, ZNF738, NASP, ZNF764, NUDT13, ZCCHC8, ELMOD1, AZU1, PTCD3, IGF2BP2, MSS51, CHEK1, CCDC14, SETD4, TMEM41B, DDX55, PARD6G, C20orf96, ENO3, SRSF10, GCNT2, NAA25,
ZNF195, FSD1, NPHP3, TESMIN, NUP107, E2F5, KNTC1, OBSCN-AS1, NBPF8, UBE2Q2P2, S100PBP, ZNF215, WDR27, HELLS, ADAM1B, VWCE, RAB28P5, SLC7A6, C1orf52, SLC25A41, ZNF724, POLQ, EML4, CPAP, RP11-175P13.3,
RP11-168J18.6, ASXL1, MYSM1, PMS2CL, METTL3, CEP83, U2SURP, NME4, C12orf56, SRSF2, NSMCE4A, FUOM, EXOSC10, RP11-454L9.2, ATP8B3, TARBP1, RP1-283E3.4, ZNF84, HERC4, AS3MT, TRPV1, NHLRC4, WRAP73, VIM, SKA1,
PUS1, THOC2, CTBP2, TAS2R31, ZNRF1, NFE2L3, UBE2I, SGO2, PLCXD1, TIAM2, TCERG1, PABPN1, RP11-345P4.6, AC011290.5, RAB34, TFAP2E, RP13-15M17.1, SUGP2, METTL17, PMS1, CBX2, DEPDC7, LUC7L, HNRNPH1, CCDC34,
AC007279.2, GAS2L3, FBXO43, ZRANB2, KHDC4, DKKL1, DCUN1D2, TRIM59, NHSL1, RP11-561B11.2, EZH2, STMN1, GDF5, PPP4R1L, FGD6, SUPV3L1, U2AF1, SMC4, SLC68A1, FABP7, RBM34, RP11-266I3.1, TUBA5P, TAS2R14, POLE,
ANAPC7, IGF2BP1, SLX1B, COL26A1, CBX1, ECT2, CCNL2, PIF1, TCF3, GNG3, SALL4, CACHD1, CHEK2, DNA2, RP4-669L17.8, BUB1B, MFGE8, NVL, EDRF1, RP11-762H8.2, FAM161A, RP11-849H4.2, GOLGA8H, ZNF587, PHF6,
SLC35G1, ULK4P1, AIRIM, MEX3A, MRPL35P3, HSPE1P27, TMEM170A, PRELID3A, IGF2BP3, ZMYM1, SUV39H2, PKD2L2, ZNF280C, HACD1, FZD7, MTG1, CENATAC, TIA1, ISYNA1, NBPF15, WDR75, ADGRG6, RP11-648O15.1, MCM8, RP11-454F8.2,
STX2, WDR73, DBF4B, RNF182, DBN1, TFDP2, CABYR, ABCD4, HOXB5, TMPO, ZCCHC9, CENPI, MAPKAPK5, L3HYPDH, ORC2, SEMA3C, BTNL9, HOXB4, ZNF850, PLCG1, CIP2A, ZC3H12B, CRIPTO3, HOXC8, FMNL2,
JPT1, CENPF, RYK, THAP3, CRYGS, CYLC2, IPO5P1, ZGRF1, THOC1, SASS6, SPATA1, PANO1, KNOP1, KCNRG, KIF23, GINS1, PARGP1, RBM4B, FANCI, SCML2, TMEM200B, PCNPP1, CBS, NEK3, MYOZ3,
CDC7, DPY19L3, RP11-44D5.1, AGMAT, ARID3B, DPY19L2P1, IZUMO2, AFG3L1P, SMG1P2, AP006285.1, AP006285.2, C1QL4, PLPPR3, FANK1, ZNF391, CDCA7, CTD-2083E4.5, EXD1, TYW5, TBP, BRCA2, CENPVL1, RP11-141O19.1, GNG5, SGO1,
NEMP1, OGFOD2, BIN1, RAB40A, YBX2, DFFB, ABCC6P2, PANK1, AC074019.2, PLEKHH2, KIF4A, LDHAL6A, GEN1, HYLS1, ATAD5, NUP43, C1QTNF12, CEP57L1, SEC61A2, KNL1, TMEM237, ARMC12, ZNF514, CAPRIN2, BLM,
NAA40, MSH2, CDK2, RCN2, PRAME, ELFN1, SNRPA1, PNPT1, NUP85, WDR59, TRIT1, FAAP24, CBX3, RP11-310N16.1, RP11-520B13.8, CCDC157, NXPH2, PJVK, HMGB3, TMEM120B, YARS2, CRIPTOP7, NICN1, PLEKHA8, DEPDC4
